Organism: Rattus norvegicus
Source: Rat Genome Database disease ontology annotations
Evidence codes: ISO sequence orthology

Genes annotated directly (2):
- Pros1 (protein S): ISO from ClinVar PMID:10063989; ISO PMID:11776305; ISO PMID:12907438; 5 more
- Tfpi (tissue factor pathway inhibitor): ISO PMID:20002538; ISO PMID:23079294

Shown not to apply (1):
- Pros1 : no association, ISO PMID:22261441

Further genes annotated to more specific terms (3):
Col2a1, Ggcx, Vwf

Disease: protein S deficiency
A thrombophilia that is characterized by increased risk of developing abnormal blood clots.
Identifier: DOID:2451
Synonyms: hereditary thrombophilia due to protein S deficiency; protein S deficiencies; protein S deficiency disease
Parent terms: is a thrombophilia; is a blood protein disease
Child terms with annotated genes: autosomal dominant thrombophilia due to protein S deficiency (4); autosomal recessive thrombophilia due to protein S deficiency (1)
